regulation of defense response to virus by host
Homo sapiens, Harmonizome dataset GO Biological Process Annotations

Any host process that modulates the frequency, rate, or extent of the antiviral response of a host cell or organism. (Gene Ontology, GO_0050691)

Link: http://amigo.geneontology.org/amigo/term/GO:0050691
Set type: biological process
Association: gene-biological process associations from curated gene annotations
Measurement: association by literature curation

Genes (28):
- USP17L2 (ubiquitin specific peptidase 17 like family member 2)
- AIM2 (absent in melanoma 2)
- RNF216 (ring finger protein 216)
- SIN3A (SIN3 transcription regulator family member A)
- LILRB1 (leukocyte immunoglobulin like receptor B1)
- MICB (MHC class I polypeptide-related sequence B)
- IFIT1 (interferon induced protein with tetratricopeptide repeats 1)
- IL12B (interleukin 12B)
- RIGI (RNA sensor RIG-I)
- IFNLR1 (interferon lambda receptor 1)
- CGAS (cyclic GMP-AMP synthase)
- PYCARD (PYD and CARD domain containing)
- IL4 (interleukin 4)
- TRAF3IP2 (TRAF3 interacting protein 2)
- IRF3 (interferon regulatory factor 3)
- MUL1 (mitochondrial E3 ubiquitin protein ligase 1)
- IL23R (interleukin 23 receptor)
- PM20D1 (peptidase M20 domain containing 1)
- IL12RB1 (interleukin 12 receptor subunit beta 1)
- TNFAIP3 (TNF alpha induced protein 3)
- APOBEC3G (apolipoprotein B mRNA editing enzyme catalytic subunit 3G)
- STING1 (stimulator of interferon response cGAMP interactor 1)
- TARBP2 (TARBP2 subunit of RISC loading complex)
- APOBEC3F (apolipoprotein B mRNA editing enzyme catalytic subunit 3F)
- SMURF1 (SMAD specific E3 ubiquitin protein ligase 1)
- IL15 (interleukin 15)
- IL23A (interleukin 23 subunit alpha)
- MAVS (mitochondrial antiviral signaling protein)
